Organism: Dictyostelium discoideum
Source: Gene Ontology annotations
Aspect: biological process
Evidence codes: IEA electronic annotation; ISS sequence or structural similarity

Genes annotated directly (1):
- itpa (inosine triphosphatase): acts upstream of or within, ISS | involved in, IEA

Further genes annotated to more specific terms (2):
- DDB_G0272484 (HD phosphohydrolase domain-containing protein)
- dut (dUTP diphosphatase)

GO term: deoxyribonucleoside triphosphate catabolic process
The chemical reactions and pathways resulting in the breakdown of a deoxyribonucleoside triphosphate, a compound consisting of a nucleobase linked to a deoxyribose sugar esterified with triphosphate on the sugar.
Identifier: GO:0009204
Synonyms: deoxyribonucleoside triphosphate breakdown; deoxyribonucleoside triphosphate catabolism; deoxyribonucleoside triphosphate degradation
Parent terms: is a nucleotide catabolic process; is a deoxyribonucleoside triphosphate metabolic process; is a deoxyribose phosphate catabolic process
Child terms with annotated genes: dGTP catabolic process (1); dUTP catabolic process (1)
